enoyl-[acyl-carrier-protein] reductase (NADPH) activity
Rattus norvegicus, Gene Ontology annotations

Catalysis of the reaction: a 2,3-saturated acyl-[ACP] + NADP+ = a (2E)-enoyl-[ACP] + H+ + NADPH.

Identifier: GO:0141148
Parent terms: is a enoyl-[acyl-carrier-protein] reductase [NAD(P)H] activity
Aspect: molecular function
Evidence codes: IEA electronic annotation; ISO sequence orthology; ISS sequence or structural similarity

Genes annotated directly (2):
- Fasn (fatty acid synthase): enables, IEA; ISO
- Mecr (mitochondrial trans-2-enoyl-CoA reductase): enables, IEA; ISS; ISO; ISS PMID:12654921
